protein serine/threonine/tyrosine kinase activity
Homo sapiens, Gene Ontology annotations

Catalysis of the reactions: ATP + a protein serine = ADP + protein serine phosphate; ATP + a protein threonine = ADP + protein threonine phosphate; and ATP + a protein tyrosine = ADP + protein tyrosine phosphate.

Identifier: GO:0004712
Synonyms: dual-specificity kinase activity; dual-specificity protein kinase
Parent terms: is a protein kinase activity
Child terms with annotated genes: MAP kinase kinase activity (17)
Aspect: molecular function
Evidence codes: IBA biological aspect of ancestor; IDA direct assay; IEA electronic annotation; TAS traceable author statement

Genes annotated directly (15):
- AKT1 (AKT serine/threonine kinase 1): enables, IDA (has input RGCC; part of complement receptor mediated signaling pathway) PMID:19162005; IDA PMID:22797923
- AURKA (aurora kinase A): enables, TAS PMID:19774610; IEA
- AURKB (aurora kinase B): enables, TAS PMID:19774610; IEA
- AURKC (aurora kinase C): enables, TAS PMID:19774610; IEA
- MAP2K1 (mitogen-activated protein kinase kinase 1): enables, TAS PMID:19565474
- MAP2K2 (mitogen-activated protein kinase kinase 2): enables, TAS PMID:19565474
- PRKAA2 (protein kinase AMP-activated catalytic subunit alpha 2): enables, IDA PMID:22797923
- PRKACA (protein kinase cAMP-activated catalytic subunit alpha): enables, IDA PMID:22797923
- PRKCG (protein kinase C gamma): enables, IDA PMID:22797923
- RPS6KA1 (ribosomal protein S6 kinase A1): enables, IDA PMID:22797923
- RPS6KA2 (ribosomal protein S6 kinase A2): enables, IDA PMID:22797923
- RPS6KB1 (ribosomal protein S6 kinase B1): enables, IDA PMID:22797923; IEA
- SGK1 (serum/glucocorticoid regulated kinase 1): enables, IDA PMID:22797923
- TNK2 (tyrosine kinase non receptor 2): enables, IDA PMID:16257963; IEA
- TTK (TTK protein kinase): enables, IEA; IBA

Genes annotated directly: enables, IEA (14):
DYRK4, CLK3, DYRK1B, TESK1, TESK2, CLK1, DSTYK, CLK2, MAPK9, DYRK2, DYRK3, CLK4, ACVR2B, DYRK1A

Further genes annotated to more specific terms (15):
MAPK10, SBK2, MAP2K5, MAP3K7, MAP2K6, MAPKAPK3, MAP2K4, MAP3K9, PAK3, MAPK14, MAP2K7, PBK, MAPKAPK5, MAP2K3, BRAF
